Gene set: Mucolipidosis
Species: Homo sapiens
Database: Harmonizome dataset DisGeNET Gene-Disease Associations
Description: A lysosomal storage disease that is characterized by a deficiency of the enzyme alpha-N -acetyl neuraminidase (sialidase). (Human Disease Ontology, DOID_3343)
Link: https://www.disgenet.org/browser/0/1/0/C0020725
Set type: disease
Association: gene-disease associations curated from genetic association studies
Measurement: genetic association by data aggregation from genome-wide association and other genetic association studies

Genes (77):
GUSB, OGA, CTSD, CALR, SLC30A3, PIM1, IGF2R, TYRP1, DSCAML1, IDUA, GNAS, TFEB, SLN, CTSL, MFAP1, MCOLN2, MBTPS1, CTSK, LMNA, NPPB, IL22, APRT, GJB2, CCL2, PLCG1,
CYP21A2, IL6, GJB6, ESA4, HPRT1, NEURL1, TNF, PLCD1, NEB, GNPTG, LSAMP, TMEM163, DHCR7, SLC6A3, ERBB2, LIF, CALCR, GADD45A, EGFL7, GAST, WDR26, IL23R, SLC6A8, PLAT, RYR2,
CTSA, IL6R, HSPD1, MTOR, GNPTAB, IDS, CRTC1, TBPL1, LAMP3, NQO1, CHIT1, NEU1, HSPA14, NAGPA, CXCL2, PKD2, APOB, MCOLN1, EPHA3, MCOLN3, DPAGT1, IL1B, ENTPD1, GLB1, FLG,
HEXA, FUCA2
